Organism: Sus scrofa
Source: Gene Ontology annotations
Aspect: biological process
Evidence codes: IEA electronic annotation; ISS sequence or structural similarity

Genes annotated directly (2):
- TIMP1 (TIMP metallopeptidase inhibitor 1): involved in, IEA; ISS
- MMP1 (matrix metallopeptidase 1): involved in, ISS; IEA

Genes annotated directly: involved in, IEA (6):
- MMP3 (matrix metallopeptidase 3)
- MMP9 (matrix metallopeptidase 9)
- GDF1 (growth differentiation factor 1)
- MMP2 (matrix metallopeptidase 2)
- PPID (peptidylprolyl isomerase D)
- OPN1SW (opsin 1, short wave sensitive)

GO term: cellular response to UV-A
Any process that results in a change in state or activity of a cell (in terms of movement, secretion, enzyme production, gene expression, etc.) as a result of a UV-A radiation stimulus. UV-A radiation (UV-A light) spans the wavelengths 315 to 400 nm.
Identifier: GO:0071492
Synonyms: cellular response to UV-A light stimulus; cellular response to UV-A radiation stimulus; cellular response to UVA light stimulus; cellular response to UVA radiation stimulus
Parent terms: is a cellular response to UV; is a response to UV-A
